Disease: endometrial carcinoma
Species: Xenopus laevis
Database: Alliance of Genome Resources disease annotations
Description: A endometrial cancer that is located in the tissue lining the uterus.
Identifier: DOID:2871
Synonyms: carcinoma of endometrium; carcinoma of the endometrium; endometrial carcinomas; endometrioid carcinoma of female reproductive system; endometrium carcinoma; endometrium carcinomas
Parent terms: is a endometrial cancer; is a carcinoma
Child terms with annotated genes: Endometrioid Carcinomas (28)
Evidence codes: IEA electronic annotation

Associated genes (128):
- wnt4.L (Wnt family member 4 L homeolog): marker via orthology, IEA based on WNT4 (Hsa)
- aurkb.S (aurora kinase B S homeolog): marker via orthology, IEA based on AURKB (Hsa)
- ccnb1.2.L (cyclin B1 gene 2 L homeolog): marker via orthology, IEA based on CCNB1 (Hsa)
- ctnnb1.L (catenin beta 1 L homeolog): implicated via orthology, IEA based on CTNNB1 (Hsa)
- ptk2.L (protein tyrosine kinase 2 L homeolog): marker via orthology, IEA based on PTK2 (Hsa)
- inha.L (inhibin subunit alpha L homeolog): marker via orthology, IEA based on INHA (Hsa)
- esr1.L (estrogen receptor 1 L homeolog): marker via orthology, IEA based on ESR1 (Hsa)
- mmp9.2.S (matrix metallopeptidase 9 gene 2 S homeolog): marker via orthology, IEA based on MMP9 (Hsa)
- birc5.L (baculoviral IAP repeat containing 5 L homeolog): marker via orthology, IEA based on BIRC5 (Hsa)
- st14.L (suppression of tumorigenicity 14 L homeolog): marker via orthology, IEA based on ST14 (Hsa)
- smad10.S (SMAD family member 10 S homeolog): implicated via orthology, IEA based on SMAD4 (Hsa) | marker via orthology, IEA based on SMAD4 (Hsa)
- erbb3.L (erb-b2 receptor tyrosine kinase 3 L homeolog): marker via orthology, IEA based on ERBB3 (Hsa)
- inhba.L (inhibin subunit beta A L homeolog): marker via orthology, IEA based on INHBA (Hsa)
- mmp9.2.L (matrix metallopeptidase 9 gene 2 L homeolog): marker via orthology, IEA based on MMP9 (Hsa)
- ccnb1.2.S (cyclin B1 gene 2 S homeolog): marker via orthology, IEA based on CCNB1 (Hsa)
- ncor2.L (nuclear receptor corepressor 2 L homeolog): marker via orthology, IEA based on NCOR2 (Hsa)
- cdk2.S (cyclin-dependent kinase 2 S homeolog): marker via orthology, IEA based on CDK2 (Hsa)
- lnpep.L (leucyl/cystinyl aminopeptidase L homeolog): marker via orthology, IEA based on LNPEP (Hsa)
- ncoa1.S (nuclear receptor coactivator 1 S homeolog): marker via orthology, IEA based on NCOA1 (Hsa)
- bmp4.S (bone morphogenetic protein 4 S homeolog): marker via orthology, IEA based on BMP4 (Hsa)
- mmp8.S (matrix metallopeptidase 8 S homeolog): marker via orthology, IEA based on MMP8 (Hsa)
- krasl.S (KRAS proto-oncogene, GTPase like S homeolog): implicated via orthology, IEA based on KRAS (Hsa)
- rassf1.S (Ras association domain family member 1 S homeolog): implicated via orthology, IEA based on RASSF1 (Hsa)
- egfr.L (epidermal growth factor receptor L homeolog): marker via orthology, IEA based on EGFR (Hsa)
- birc5l.S (baculoviral IAP repeat-containing 5 like S homeolog): marker via orthology, IEA based on BIRC5 (Hsa)
- cd82.L (CD82 molecule L homeolog): marker via orthology, IEA based on CD82 (Hsa)
- dnmt1.S (DNA methyltransferase 1 S homeolog): marker via orthology, IEA based on DNMT1 (Hsa)
- aurka.L (aurora kinase A L homeolog): marker via orthology, IEA based on AURKA (Hsa)
- pten.S (phosphatase and tensin homolog S homeolog): implicated via orthology, IEA based on PTEN (Hsa)
- grb2.L (growth factor receptor bound protein 2 L homeolog): marker via orthology, IEA based on GRB2 (Hsa)
- tes.S (testin LIM domain protein S homeolog): marker via orthology, IEA based on TES (Hsa)
- kdr.S (kinase insert domain receptor S homeolog): marker via orthology, IEA based on KDR (Hsa)
- hras.L (HRas proto-oncogene, GTPase L homeolog): marker via orthology, IEA based on HRAS (Hsa)
- sparc.L (secreted protein, acidic, cysteine-rich (osteonectin) L homeolog): implicated via orthology, IEA based on SPARC (Hsa)
- ptk2.S (protein tyrosine kinase 2 S homeolog): marker via orthology, IEA based on PTK2 (Hsa)
- gsk3b.L (glycogen synthase kinase 3 beta L homeolog): marker via orthology, IEA based on GSK3B (Hsa)
- ptgs1.S (prostaglandin-endoperoxide synthase 1 S homeolog): marker via orthology, IEA based on PTGS1 (Hsa)
- bsg.S (basigin (Ok blood group) S homeolog): marker via orthology, IEA based on BSG (Hsa)
- aurka.S (aurora kinase A S homeolog): marker via orthology, IEA based on AURKA (Hsa)
- tp53.S (tumor protein p53 S homeolog): marker via orthology, IEA based on TP53 (Hsa)
- cdh1.L (cadherin 1, type 1 L homeolog): marker via orthology, IEA based on CDH1 (Hsa)
- ccne1.L (cyclin E1 L homeolog): marker via orthology, IEA based on CCNE1 (Hsa)
- rassf1.L (Ras association domain family member 1 L homeolog): implicated via orthology, IEA based on RASSF1 (Hsa)
- erap1.L (endoplasmic reticulum aminopeptidase 1 L homeolog): marker via orthology, IEA based on ERAP1 (Hsa)
- ccnb1.L (cyclin B1 L homeolog): marker via orthology, IEA based on CCNB1 (Hsa)
- kiss1.S (kisspeptin S homeolog): marker via orthology, IEA based on KISS1 (Hsa)
- nkx2-1.L (NK2 homeobox 1 L homeolog): implicated via orthology, IEA based on NKX2-1 (Hsa)
- ncoa1.L (nuclear receptor coactivator 1 L homeolog): marker via orthology, IEA based on NCOA1 (Hsa)
- bmp4.L (bone morphogenetic protein 4 L homeolog): marker via orthology, IEA based on BMP4 (Hsa)
- wif1.S (WNT inhibitory factor 1 S homeolog): marker via orthology, IEA based on WIF1 (Hsa)
- pten.L (phosphatase and tensin homolog L homeolog): implicated via orthology, IEA based on PTEN (Hsa)
- apc.S (adenomatous polyposis coli S homeolog): implicated via orthology, IEA based on APC (Hsa)
- braf.S (B-Raf proto-oncogene, serine/threonine kinase S homeolog): implicated via orthology, IEA based on BRAF (Hsa)
- areg.L (Amphiregulin L homeolog): marker via orthology, IEA based on AREG (Hsa)
- wif1.L (WNT inhibitory factor 1 L homeolog): marker via orthology, IEA based on WIF1 (Hsa)
- tes.L (testin LIM domain protein L homeolog): marker via orthology, IEA based on TES (Hsa)
- daxx.L (death-associated protein 6 L homeolog): marker via orthology, IEA based on DAXX (Hsa)
- lnpep.S (leucyl/cystinyl aminopeptidase S homeolog): marker via orthology, IEA based on LNPEP (Hsa)
- st14.S (suppression of tumorigenicity 14 S homeolog): marker via orthology, IEA based on ST14 (Hsa)
- pdgfrb.S (platelet-derived growth factor receptor, beta polypeptide S homeolog): marker via orthology, IEA based on PDGFRB (Hsa)
- pdgfra.S (platelet derived growth factor receptor alpha S homeolog): marker via orthology, IEA based on PDGFRA (Hsa)
- jun.L (jun proto-oncogene L homeolog): marker via orthology, IEA based on JUN (Hsa)
- wnt2.L (Wnt family member 2 L homeolog): marker via orthology, IEA based on WNT2 (Hsa)
- kdr.L (kinase insert domain receptor L homeolog): marker via orthology, IEA based on KDR (Hsa)
- pik3r1.L (phosphoinositide-3-kinase regulatory subunit 1 L homeolog): implicated via orthology, IEA based on PIK3R1 (Hsa)
- inha.S (inhibin subunit alpha S homeolog): marker via orthology, IEA based on INHA (Hsa)
- erbb4.L (erb-b2 receptor tyrosine kinase 4 L homeolog): marker via orthology, IEA based on ERBB4 (Hsa)
- erbb3.S (erb-b2 receptor tyrosine kinase 3 S homeolog): marker via orthology, IEA based on ERBB3 (Hsa)
- smad4.S (SMAD family member 4 S homeolog): implicated via orthology, IEA based on SMAD4 (Hsa) | marker via orthology, IEA based on SMAD4 (Hsa)
- ccne1.S (cyclin E1 S homeolog): marker via orthology, IEA based on CCNE1 (Hsa)
- smad4.L (SMAD family member 4 L homeolog): implicated via orthology, IEA based on SMAD4 (Hsa) | marker via orthology, IEA based on SMAD4 (Hsa)
- fgfr2.L (fibroblast growth factor receptor 2 L homeolog): implicated via orthology, IEA based on FGFR2 (Hsa)
- wnt4.S (Wnt family member 4 S homeolog): marker via orthology, IEA based on WNT4 (Hsa)
- mmp9.S (matrix metallopeptidase 9 gene 1 S homeolog): marker via orthology, IEA based on MMP9 (Hsa)
- jun.S (jun proto-oncogene S homeolog): marker via orthology, IEA based on JUN (Hsa)
- areg.S (Amphiregulin S homeolog): marker via orthology, IEA based on AREG (Hsa)
- fgf7.S (fibroblast growth factor 7 S homeolog): marker via orthology, IEA based on FGF7 (Hsa)
- atp7b.S (ATPase, Cu++ transporting, beta polypeptide S homeolog): marker via orthology, IEA based on ATP7B (Hsa)
- gsk3b.S (glycogen synthase kinase 3 beta S homeolog): marker via orthology, IEA based on GSK3B (Hsa)
- ncor2.S (nuclear receptor corepressor 2 S homeolog): marker via orthology, IEA based on NCOR2 (Hsa)
- timp2.L (TIMP metallopeptidase inhibitor 2 L homeolog): marker via orthology, IEA based on TIMP2 (Hsa)
- ctnnb1.S (catenin beta 1 S homeolog): implicated via orthology, IEA based on CTNNB1 (Hsa)
- pdgfra.L (platelet derived growth factor receptor alpha L homeolog): marker via orthology, IEA based on PDGFRA (Hsa)
- birc5.S (baculoviral IAP repeat containing 5 S homeolog): marker via orthology, IEA based on BIRC5 (Hsa)
- krasl.L (KRAS proto-oncogene, GTPase like L homeolog): implicated via orthology, IEA based on KRAS (Hsa)
- tp53.L (tumor protein p53 L homeolog): marker via orthology, IEA based on TP53 (Hsa)
- cdh1.S (cadherin 1, type 1 S homeolog): marker via orthology, IEA based on CDH1 (Hsa)
- bsg.L (basigin (Ok blood group) L homeolog): marker via orthology, IEA based on BSG (Hsa)
- chek2.L (checkpoint kinase 2 L homeolog): implicated via orthology, IEA based on CHEK2 (Hsa)
- mapk1.L (mitogen-activated protein kinase 1 L homeolog): marker via orthology, IEA based on MAPK1 (Hsa)
- aurkb.L (aurora kinase B L homeolog): marker via orthology, IEA based on AURKB (Hsa)
- erbb4.S (erb-b2 receptor tyrosine kinase 4 S homeolog): marker via orthology, IEA based on ERBB4 (Hsa)
- pik3r1.S (phosphoinositide-3-kinase regulatory subunit 1 S homeolog): implicated via orthology, IEA based on PIK3R1 (Hsa)
- egfr.S (epidermal growth factor receptor S homeolog): marker via orthology, IEA based on EGFR (Hsa)
- timp2.S (TIMP metallopeptidase inhibitor 2 S homeolog): marker via orthology, IEA based on TIMP2 (Hsa)
- fgf7.L (fibroblast growth factor 7 L homeolog): marker via orthology, IEA based on FGF7 (Hsa)
- prkca.L (protein kinase C, alpha L homeolog): marker via orthology, IEA based on PRKCA (Hsa)
- sparc.S (secreted protein, acidic, cysteine-rich (osteonectin) S homeolog): implicated via orthology, IEA based on SPARC (Hsa)
- cdk2.L (cyclin-dependent kinase 2 L homeolog): marker via orthology, IEA based on CDK2 (Hsa)
- erap1.S (endoplasmic reticulum aminopeptidase 1 S homeolog): marker via orthology, IEA based on ERAP1 (Hsa)
- cd82.S (CD82 molecule S homeolog): marker via orthology, IEA based on CD82 (Hsa)
- fgfr2.S (fibroblast growth factor receptor 2 S homeolog): implicated via orthology, IEA based on FGFR2 (Hsa)
- pole.L (polymerase (DNA directed), epsilon, catalytic subunit L homeolog): implicated via orthology, IEA based on POLE (Hsa)
- grb2.S (growth factor receptor bound protein 2 S homeolog): marker via orthology, IEA based on GRB2 (Hsa)
- nos3.L (nitric oxide synthase 3 L homeolog): marker via orthology, IEA based on NOS3 (Hsa)
- msh3.L (mutS homolog 3 L homeolog): implicated via orthology, IEA based on MSH3 (Hsa)
- ccnb1.S (cyclin B1 S homeolog): marker via orthology, IEA based on CCNB1 (Hsa)
- cdh13.L (cadherin 13 L homeolog): implicated via orthology, IEA based on CDH13 (Hsa)
- runx3.L (RUNX family transcription factor 3 L homeolog): implicated via orthology, IEA based on RUNX3 (Hsa)
- apc.L (adenomatous polyposis coli L homeolog): implicated via orthology, IEA based on APC (Hsa)
- braf.L (B-Raf proto-oncogene, serine/threonine kinase L homeolog): implicated via orthology, IEA based on BRAF (Hsa)
- cdh13.S (cadherin 13 S homeolog): implicated via orthology, IEA based on CDH13 (Hsa)
- prkca.S (protein kinase C, alpha S homeolog): marker via orthology, IEA based on PRKCA (Hsa)
- erbb2.L (erb-b2 receptor tyrosine kinase 2 L homeolog): marker via orthology, IEA based on ERBB2 (Hsa)
- wnt2.S (Wnt family member 2 S homeolog): marker via orthology, IEA based on WNT2 (Hsa)
- smad10.L (SMAD family member 10 L homeolog): marker via orthology, IEA based on SMAD4 (Hsa) | implicated via orthology, IEA based on SMAD4 (Hsa)
- wnt5a.L (Wnt family member 5A L homeolog): marker via orthology, IEA based on WNT5A (Hsa)
- wnt5a.S (Wnt family member 5A S homeolog): marker via orthology, IEA based on WNT5A (Hsa)
- atp7b.L (ATPase, Cu++ transporting, beta polypeptide L homeolog): marker via orthology, IEA based on ATP7B (Hsa)
- mapk1.S (mitogen-activated protein kinase 1 S homeolog): marker via orthology, IEA based on MAPK1 (Hsa)
- birc5l.L (baculoviral IAP repeat-containing 5 like L homeolog): marker via orthology, IEA based on BIRC5 (Hsa)
- inhba.S (inhibin subunit beta A S homeolog): marker via orthology, IEA based on INHBA (Hsa)
- esr1.S (estrogen receptor 1 S homeolog): marker via orthology, IEA based on ESR1 (Hsa)
- hdac3.S (histone deacetylase 3 S homeolog): marker via orthology, IEA based on HDAC3 (Hsa)
- runx3.S (RUNX family transcription factor 3 S homeolog): implicated via orthology, IEA based on RUNX3 (Hsa)
- dnmt1.L (DNA methyltransferase 1 L homeolog): marker via orthology, IEA based on DNMT1 (Hsa)
- erbb2.S (erb-b2 receptor tyrosine kinase 2 S homeolog): marker via orthology, IEA based on ERBB2 (Hsa)
- mmp8.L (matrix metallopeptidase 8 L homeolog): marker via orthology, IEA based on MMP8 (Hsa)

Further genes annotated to more specific terms (20):
bet1l.S, arid1a.L, ptges.S, ebag9.L, arid1a.S, foxo3.L, foxo3.S, tgfbr3.L, brca2.L, tsg101.S, ptges.L, pdcd10.L, angpt1.L, pdcd10.S, tsg101.L, axin2l.L, axin2l.S, ebag9.S, angpt1.S, tgfbr3.S
